GO term: oxidoreductase activity, acting on single donors with incorporation of molecular oxygen
Species: Xenopus tropicalis
Database: Gene Ontology annotations
Description: Catalysis of an oxidation-reduction (redox) reaction in which hydrogen or electrons are transferred from one donor, and molecular oxygen is incorporated into a donor.
Identifier: GO:0016701
Parent terms: is a oxidoreductase activity
Child terms with annotated genes: oxidoreductase activity, acting on single donors with incorporation of molecular oxygen, incorporation of two atoms of oxygen (26); inositol oxygenase activity (1)
Aspect: molecular function
Evidence codes: IEA electronic annotation

Genes annotated directly (3):
- hpd (4-hydroxyphenylpyruvate dioxygenase): enables, IEA
- hpd-like.2 (4-hydroxyphenylpyruvate dioxygenase like gene 2): enables, IEA
- hpdl (4-hydroxyphenylpyruvate dioxygenase like): enables, IEA

Further genes annotated to more specific terms (24):
adi1, adi1l, ado, alox12b, alox15b, alox5, bco1, bco2, bco2l, cdo1, ethe1, haao, hgd, ido2, LOC100494108, LOC100494678, LOC100496875, LOC116408939, miox, pir, ptgs1, ptgs2, rpe65, tdo2
